microRNA set: GO0034362 low density lipoprotein particle
Species: Homo sapiens
Database: miEAA, miRWalk GO mature

microRNAs (17):
- hsa-let-7b-5p
- hsa-let-7e-5p
- hsa-miR-124-3p
- hsa-miR-128-3p
- hsa-miR-130a-3p
- hsa-miR-130b-3p
- hsa-miR-149-5p
- hsa-miR-19b-3p
- hsa-miR-26b-3p
- hsa-miR-26b-5p
- hsa-miR-30a-5p
- hsa-miR-324-5p
- hsa-miR-335-5p
- hsa-miR-744-5p
- hsa-miR-92a-3p
- hsa-miR-92b-3p
- hsa-miR-93-5p
